cardiac muscle cell-cardiac muscle cell adhesion
Sus scrofa, Gene Ontology annotations

The attachment of one cardiomyocyte to another cardiomyocyte via adhesion molecules.

Identifier: GO:0086042
Synonyms: cardiomyocyte-cardiomyocyte adhesion
Parent terms: is a homotypic cell-cell adhesion
Child terms with annotated genes: bundle of His cell-Purkinje myocyte adhesion involved in cell communication (5)
Aspect: biological process
Evidence codes: IEA electronic annotation

Genes annotated directly (1):
- DSC2 (desmocollin 2): involved in, IEA

Further genes annotated to more specific terms (4):
- CTNNA3 (catenin alpha 3)
- JUP (junction plakoglobin)
- DSP (desmoplakin)
- PKP2 (plakophilin 2)
